Structure: ear (part 3 of 3)
Species: Mus musculus
Database: Alliance of Genome Resources curated wild-type expression
Identifier: EMAPA:16193
Parent terms: is a sensory organ; part of head; part of auditory system
Child terms with annotated genes: inner ear (2728); outer ear (122); middle ear (951); ear epithelium (449); ear mesenchyme (157); auditory bulla (1)
Aspect: anatomical structure
Further genes annotated only to more specific terms: 1576

Genes expressed here, continued:
- Rad21: (TS22, RNA in situ) PMID:14681479
- Cyp26b1: (TS22, RNA in situ) PMID:14681479
- Ptprd: (TS22, RNA in situ) PMID:14681479
- Gata1: (TS22, RNA in situ) PMID:14681479
- Six2: (TS22, RNA in situ) PMID:14681479
- Echdc2: (TS22, RNA in situ) PMID:14681479
- Fut4: (TS17, immunohistochemistry) PMID:6113181
- Acaca (acetyl-Coenzyme A carboxylase alpha): (TS22, RNA in situ) PMID:14681479
- Nmnat2: (TS22, RNA in situ) PMID:14681479
- Pde1b (phosphodiesterase 1B, Ca2+-calmodulin dependent): (TS22, RNA in situ) PMID:14681479
- Nr4a1: (TS27, RNA in situ) PMID:15618518
- Atp5pf: (TS22, RNA in situ) PMID:14681479
- Ddost: (TS22, RNA in situ) PMID:14681479
- Ets1: (TS21, RNA in situ) PMID:15618518; (TS27, RNA in situ) PMID:15618518; 1 more
- Trim45: (TS21, RNA in situ) PMID:15618518
- Kif4: (TS22, RNA in situ) PMID:14681479
- Tfec: (TS21, RNA in situ) PMID:15618518
- Adcy1: (TS22, RNA in situ) PMID:14681479
- Pde8a: (TS22, RNA in situ) PMID:14681479
- Stk26: (TS22, RNA in situ) PMID:14681479
- Itga3: (TS22, RNA in situ) PMID:14681479
- Kif2c: (TS20, knock-in reporter) PMID:24194600
- Mtf2: (TS22, RNA in situ) PMID:14681479
- Foxc2: (TS22, RNA in situ) PMID:14681479
- Slco4c1: (TS22, RNA in situ) PMID:14681479
- Slc36a2: (TS22, RNA in situ) PMID:14681479
- Ap2m1: (TS22, RNA in situ) PMID:14681479
- Adarb2: (TS22, RNA in situ) PMID:14681479
- Msx1: (TS21, RNA in situ) PMID:15618518
- Atic (5-aminoimidazole-4-carboxamide ribonucleotide formyltransferase/IMP cyclohydrolase): (TS22, RNA in situ) PMID:14681479
- Nfkb1 (nuclear factor of kappa light polypeptide gene enhancer in B cells 1, p105): (TS27, RNA in situ) PMID:15618518
- Lhx4: (TS22, RNA in situ) PMID:14681479
- Dmrta2: (TS22, RNA in situ) PMID:14681479
- Lhx5: (TS21, RNA in situ) PMID:15618518
- Hk2: (TS22, RNA in situ) PMID:14681479
- Tbr1: (TS22, RNA in situ) PMID:14681479
- Rdh13: (TS22, RNA in situ) PMID:14681479
- Drd1: (TS22, RNA in situ) PMID:14681479
- Fzd6: (TS22, RNA in situ) PMID:14681479; (TS28, knock-in reporter)
- Pla2g5: (TS22, RNA in situ) PMID:14681479
- Krt8: (TS23, RNA in situ) PMID:21267068
- Dtx1: (TS22, RNA in situ) PMID:14681479
- Dnmt3l: (TS22, RNA in situ) PMID:14681479
- Sod2: (TS22, RNA in situ) PMID:14681479
- Homer1: (TS22, RNA in situ) PMID:14681479
- Bche: (TS22, RNA in situ) PMID:14681479
- Sephs2: (TS22, RNA in situ) PMID:14681479
- Csnk1e: (TS22, RNA in situ) PMID:14681479
- Mgst1: (TS22, RNA in situ) PMID:14681479
- Cdk2: (TS22, RNA in situ) PMID:14681479
- Ptgis: (TS22, RNA in situ) PMID:14681479
- Sox9: (TS27, RNA in situ) PMID:15618518; (TS22, RNA in situ) PMID:14681479
- Kars1: (TS22, RNA in situ) PMID:14681479
- Nrtn: (TS22, RNA in situ) PMID:14681479
- Gnai2: (TS22, RNA in situ) PMID:14681479
- Usf2: (TS21, RNA in situ) PMID:15618518
- Nfyc: (TS21, RNA in situ) PMID:15618518
- Elf1: (TS22, RNA in situ) PMID:14681479
- S100a10: (TS22, RNA in situ) PMID:14681479
- Cd81: (TS22, RNA in situ) PMID:14681479
- Gabpa: (TS22, RNA in situ) PMID:14681479
- Acsl3: (TS22, RNA in situ) PMID:14681479
- Spr: (TS22, RNA in situ) PMID:14681479
- Ufd1 (ubiquitin recognition factor in ER-associated degradation 1): (TS20, RNA in situ) PMID:10024240
- Nfe2l2: (TS22, RNA in situ) PMID:14681479
- Syt4: (TS22, RNA in situ) PMID:14681479
- Zkscan5: (TS21, RNA in situ) PMID:15618518
- Eps15: (TS22, immunohistochemistry) PMID:10906484; (TS20, immunohistochemistry) PMID:10906484
- Cdh1: (TS22, RNA in situ) PMID:14681479
- Jarid2 (jumonji and AT-rich interaction domain containing 2): (TS22, RNA in situ) PMID:14681479
- Cdh20: (TS22, RNA in situ) PMID:14681479
- Abcc4: (TS22, RNA in situ) PMID:14681479
- B3gnt7: (TS22, RNA in situ) PMID:14681479
- Entpd6: (TS22, RNA in situ) PMID:14681479
- Atm: (TS22, RNA in situ) PMID:14681479
- Ebf1: (TS21, RNA in situ) PMID:15618518; (TS22, RNA in situ) PMID:14681479
- Ube3c: (TS22, RNA in situ) PMID:14681479
- Sh3bgr: (TS22, RNA in situ) PMID:14681479
- Dpyd: (TS22, RNA in situ) PMID:14681479
- Rps6ka2: (TS22, RNA in situ) PMID:14681479
- Atp1b1: (TS22, RNA in situ) PMID:14681479
- Smad2 (SMAD family member 2): (TS21, RNA in situ) PMID:15618518
- Adcy4: (TS22, RNA in situ) PMID:14681479
- Phtf1: (TS21, RNA in situ) PMID:15618518
- Eps8l3 (EPS8-like 3): (TS22, RNA in situ) PMID:14681479
- Pla2g7: (TS22, RNA in situ) PMID:14681479
- Sod1: (TS24, RNA in situ) PMID:17786570; (TS22, RNA in situ) PMID:14681479
- Prmt2: (TS22, RNA in situ) PMID:14681479
- Adamts15: (TS21, RNA in situ) PMID:24220035
- Prkcz (protein kinase C, zeta): (TS22, RNA in situ) PMID:14681479
- Galk1: (TS22, RNA in situ) PMID:14681479
- Cdh19: (TS22, RNA in situ) PMID:14681479
- Plod1: (TS22, RNA in situ) PMID:14681479
- Sfrp1: (TS22, RNA in situ) PMID:14681479
- Gnao1: (TS22, RNA in situ) PMID:14681479
- Ppa1: (TS22, RNA in situ) PMID:14681479
- Foxl1 (forkhead box L1): (TS21, RNA in situ) PMID:15618518; (TS22, RNA in situ) PMID:14681479
- Nr5a2: (TS22, RNA in situ) PMID:14681479
- Hoxb1: (TS21, RNA in situ) PMID:15618518
- Rnaset2a: (TS22, RNA in situ) PMID:14681479
- Ppt1: (TS22, RNA in situ) PMID:14681479
- Adamts1: (TS22, RNA in situ) PMID:14681479
- Galnt1: (TS22, RNA in situ) PMID:14681479
- Lrp5: (TS22, RNA in situ) PMID:14681479
- Trim9: (TS22, RNA in situ) PMID:14681479
- Zfp862-ps: (TS21, RNA in situ) PMID:15618518
- Septin7: (TS22, RNA in situ) PMID:14681479
- Sfrp5: (TS22, RNA in situ) PMID:14681479
- Efna3: (TS22, RNA in situ) PMID:14681479
- Idh2: (TS22, RNA in situ) PMID:14681479
- Smad5: (TS22, RNA in situ) PMID:14681479
- Cars1: (TS22, RNA in situ) PMID:14681479
- Igf2: (TS22, RNA in situ) PMID:14681479
- Akr1b8: (TS22, RNA in situ) PMID:14681479
- Srm: (TS22, RNA in situ) PMID:14681479
- Srgap3 (SLIT-ROBO Rho GTPase activating protein 3): (TS22, RNA in situ) PMID:14681479
- Ntan1 (N-terminal Asn amidase): (TS22, RNA in situ) PMID:14681479
- Pcca (propionyl-Coenzyme A carboxylase, alpha polypeptide): (TS22, RNA in situ) PMID:14681479
- Auts2: (TS22, RNA in situ) PMID:14681479
- Psmc3 (proteasome (prosome, macropain) 26S subunit, ATPase 3): (TS22, RNA in situ) PMID:14681479
- Spast: (TS22, RNA in situ) PMID:14681479
- Fgf5: (TS22, RNA in situ) PMID:14681479
- Hoxb6: (TS21, RNA in situ) PMID:15618518
- Galnt7: (TS22, RNA in situ) PMID:14681479
- Chrna4: (TS22, RNA in situ) PMID:14681479
- Pigq (phosphatidylinositol glycan anchor biosynthesis, class Q): (TS22, RNA in situ) PMID:14681479
- Reps2: (TS27, RT-PCR) PMID:22383091
- Cat: (TS22, RNA in situ) PMID:14681479
- Kyat1: (TS22, RNA in situ) PMID:14681479
- Pik3r3: (TS22, RNA in situ) PMID:14681479
- Fth1: (TS22, RNA in situ) PMID:14681479
- Nme7 (NME/NM23 family member 7): (TS22, RNA in situ) PMID:14681479
- Tmod3: (TS22, RNA in situ) PMID:14681479
- Uchl1: (TS22, RNA in situ) PMID:14681479
- Kremen1: (TS22, RNA in situ) PMID:14681479
- Syne2: (TS22, RNA in situ) PMID:14681479
- Nol4l (nucleolar protein 4-like): (TS23, RNA in situ) PMID:21267068
- Galnt17: (TS22, RNA in situ) PMID:14681479
- Cpz: (TS22, RNA in situ) PMID:14681479
- Fgf10: (TS22, RNA in situ) PMID:16123981; (TS22, RNA in situ) PMID:14681479
- Kifc1: (TS22, RNA in situ) PMID:14681479
- Acadsb: (TS22, RNA in situ) PMID:14681479
- Rnf113a1: (TS21, RNA in situ) PMID:15618518
- Dcn: (TS22, RNA in situ) PMID:14681479
- Macroh2a1 (macroH2A.1 histone): (TS22, RNA in situ) PMID:14681479
- Pde2a: (TS22, RNA in situ) PMID:14681479
- Plxnb2: (TS22, RNA in situ) PMID:14681479
- Atp6v1e1: (TS22, RNA in situ) PMID:14681479
- Abcd3: (TS22, RNA in situ) PMID:14681479
- Acvrl1 (activin A receptor, type II-like 1): (TS28, knock-in reporter)
- Cdk5r1: (TS22, RNA in situ) PMID:14681479
- Lrig1: (TS22, RNA in situ) PMID:14681479
- Zfp503: (TS22, RNA in situ) PMID:14681479
- Grhl2: (TS22, RNA in situ) PMID:14681479
- Coxfa4: (TS22, RNA in situ) PMID:14681479
- Efnb1: (TS22, RNA in situ) PMID:14681479
- Hmx2: (TS27, RT-PCR) PMID:22383091
- Mageh1: (TS22, RNA in situ) PMID:14681479
- Supv3l1: (TS28, knock-in reporter) PMID:19937380
- Map2k2: (TS22, RNA in situ) PMID:14681479
- Scd2: (TS22, RNA in situ) PMID:14681479
- Igfbpl1: (TS22, RNA in situ) PMID:14681479
- Pank3: (TS22, RNA in situ) PMID:14681479
- Cdh8: (TS22, RNA in situ) PMID:14681479
- Otub1: (TS27, RNA in situ) PMID:15618518
- Mdk: (TS22, RNA in situ) PMID:14681479
- Elovl6: (TS22, RNA in situ) PMID:14681479
- Arhgap8: (TS17, RNA in situ) PMID:26238476
- Cyp2j6: (TS22, RNA in situ) PMID:14681479
- Pgm2l1: (TS22, RNA in situ) PMID:14681479
- Bcan: (TS22, RNA in situ) PMID:14681479
- Baz2b: (TS27, RNA in situ) PMID:15618518; (TS21, RNA in situ) PMID:15618518
- Acox1: (TS22, RNA in situ) PMID:14681479
- Aadac: (TS22, RNA in situ) PMID:14681479
- Calcb: (TS22, RNA in situ) PMID:14681479
- Man1a2: (TS22, RNA in situ) PMID:14681479
- Six4: (TS21, RNA in situ) PMID:15618518
- Ascl1: (TS27, RNA in situ) PMID:15618518; (TS21, RNA in situ) PMID:15618518
- Kdm4b: (TS21, RNA in situ) PMID:15618518
- Tomm70a: (TS22, RNA in situ) PMID:14681479
- Sned1: (TS25, RNA in situ) PMID:15162516
- Mars1: (TS22, RNA in situ) PMID:14681479
- Nme6: (TS22, RNA in situ) PMID:14681479
- Aldh1a1: (TS22, RNA in situ) PMID:14681479
- Sv2a: (TS22, RNA in situ) PMID:14681479
- App: (TS22, RNA in situ) PMID:14681479
- Dhrs3 (dehydrogenase/reductase 3): (TS22, RNA in situ) PMID:14681479
- Dpysl2: (TS22, RNA in situ) PMID:14681479
- Pycr2: (TS22, RNA in situ) PMID:14681479
- Lpl: (TS22, RNA in situ) PMID:14681479
- Nkx2-1: (TS22, RNA in situ) PMID:14681479
- Klf7: (TS21, RNA in situ) PMID:15618518
- Acadl: (TS22, RNA in situ) PMID:14681479
- Slco1a5 (solute carrier organic anion transporter family, member 1a5): (TS22, RNA in situ) PMID:14681479
- Slc19a1: (TS22, RNA in situ) PMID:14681479
- Atp5mc3 (ATP synthase membrane subunit c locus 3): (TS22, RNA in situ) PMID:14681479
- Mtmr3: (TS22, RNA in situ) PMID:14681479
- Odc1: (TS22, RNA in situ) PMID:14681479
- Itpa: (TS22, RNA in situ) PMID:14681479
- Rpn2: (TS22, RNA in situ) PMID:14681479
- Sema3c: (TS22, RNA in situ) PMID:14681479
- Rnf44: (TS21, RNA in situ) PMID:15618518
- Ablim1: (TS21, RNA in situ) PMID:15618518
- Hs3st4: (TS22, RNA in situ) PMID:14681479
- Ptgs1: (TS22, RNA in situ) PMID:14681479
- Bach1: (TS22, RNA in situ) PMID:14681479
- Cux1: (TS22, RNA in situ) PMID:14681479
- Npr2: (TS22, RNA in situ) PMID:14681479
- Tomm6: (TS21, RNA in situ) PMID:15618518
- Cnih1: (TS22, RNA in situ) PMID:14681479
- Hnrnpdl: (TS22, RNA in situ) PMID:14681479
- Akap8 (A kinase anchor protein 8): (TS22, RNA in situ) PMID:14681479
- D16Ertd472e: (TS22, RNA in situ) PMID:14681479
- Aldh1a3: (TS22, RNA in situ) PMID:14681479
- Gpx2: (TS22, RNA in situ) PMID:21323725; (TS23, RNA in situ) PMID:21323725; 4 more
- Ndrg2: (TS21, RNA in situ) PMID:15618518; (TS22, RNA in situ) PMID:14681479
- Tgif1: (TS21, RNA in situ) PMID:15618518
- Hsd11b1: (TS22, RNA in situ) PMID:14681479
- Syt7: (TS22, RNA in situ) PMID:14681479
- Grhl1: (TS21, RNA in situ) PMID:15618518
- Esrra: (TS21, RNA in situ) PMID:15618518
- Map3k12 (mitogen-activated protein kinase kinase kinase 12): (TS22, RNA in situ) PMID:14681479
- Tbk1: (TS22, RNA in situ) PMID:14681479
- Manba: (TS22, RNA in situ) PMID:14681479
- Ldb3: (TS22, RNA in situ) PMID:14681479
- Adcy3: (TS28, knock-in reporter); (TS22, RNA in situ) PMID:14681479
- Irx1: (TS22, RNA in situ) PMID:14681479; (TS27, RNA in situ) PMID:15618518; 1 more
- Slc12a9: (TS22, RNA in situ) PMID:14681479
- Dnajc16: (TS22, RNA in situ) PMID:14681479
- Nme2: (TS22, RNA in situ) PMID:14681479
- Cdo1: (TS22, RNA in situ) PMID:14681479
- Stmn3: (TS22, RNA in situ) PMID:14681479
- Sdhc: (TS22, RNA in situ) PMID:14681479
- 4921524J17Rik: (TS17, RNA in situ) PMID:26238476
- Ckb: (TS22, RNA in situ) PMID:14681479
- Reln: (TS22, RNA in situ) PMID:14681479
- Tkt: (TS22, RNA in situ) PMID:14681479
- Fars2: (TS22, RNA in situ) PMID:14681479
- Tyrp1: (TS22, RNA in situ) PMID:14681479; (TS23, RNA in situ) PMID:21267068
- Otp: (TS22, RNA in situ) PMID:14681479
- Hmgcs1: (TS22, RNA in situ) PMID:14681479
- Spaar: (TS17, RNA in situ) PMID:26238476
- Sec11c: (TS22, RNA in situ) PMID:14681479
- Cs (citrate synthase): (TS22, RNA in situ) PMID:14681479
- Sv2b: (TS22, RNA in situ) PMID:14681479
- Paics (phosphoribosylaminoimidazole carboxylase, phosphoribosylaminoribosylaminoimidazole, succinocarboxamide synthetase): (TS22, RNA in situ) PMID:14681479
- Six6: (TS21, RNA in situ) PMID:15618518
- Gbp2: (TS22, RNA in situ) PMID:14681479
- Ip6k1: (TS22, RNA in situ) PMID:14681479
- Prodh2: (TS22, RNA in situ) PMID:14681479
- Bmpr1b: (TS17, RNA in situ) PMID:26238476
- Acsl1: (TS22, RNA in situ) PMID:14681479
- Zhx3: (TS22, RNA in situ) PMID:14681479
- Hspb7: (TS22, RNA in situ) PMID:14681479
- Zmat2: (TS21, RNA in situ) PMID:15618518
- Degs1: (TS22, RNA in situ) PMID:14681479
- Hs3st1: (TS22, RNA in situ) PMID:14681479
- Gpr88 (G-protein coupled receptor 88): (TS22, RNA in situ) PMID:14681479
- Atp6v0e2: (TS21, RNA in situ) PMID:15618518; (TS27, RNA in situ) PMID:15618518
- Zeb2 (zinc finger E-box binding homeobox 2): (TS22, RNA in situ) PMID:14681479
- Galnt3 (polypeptide N-acetylgalactosaminyltransferase 3): (TS22, RNA in situ) PMID:14681479
- Slc27a3 (solute carrier family 27 (fatty acid transporter), member 3): (TS22, RNA in situ) PMID:14681479
- Crat: (TS22, RNA in situ) PMID:14681479
- Fgfr1: (TS22, RNA in situ) PMID:14681479
- Axl: (TS28, knock-in reporter)
- Evx2: (TS27, RNA in situ) PMID:15618518; (TS21, RNA in situ) PMID:15618518
- Efna5: (TS22, RNA in situ) PMID:14681479
- Tenm1: (TS22, RNA in situ) PMID:14681479
- Ndufab1: (TS22, RNA in situ) PMID:14681479
- Cyp3a11: (TS22, RNA in situ) PMID:14681479
- Sbk1: (TS22, RNA in situ) PMID:14681479
- Tesk2: (TS22, RNA in situ) PMID:14681479
- Bckdhb: (TS22, RNA in situ) PMID:14681479
- Mga: (TS20, knock-in reporter) PMID:29066359
- Dtd1: (TS22, RNA in situ) PMID:14681479
- Agpat3: (TS22, RNA in situ) PMID:14681479
- Mtmr7: (TS22, RNA in situ) PMID:14681479
- Hgf: (TS22, RNA in situ) PMID:14681479
- Nt5m: (TS22, RNA in situ) PMID:14681479
- Lancl1: (TS22, RNA in situ) PMID:14681479
- Pafah1b2: (TS22, RNA in situ) PMID:14681479
- Lhx3: (TS22, RNA in situ) PMID:14681479
- Prkar1b: (TS22, RNA in situ) PMID:14681479
- Eva1c: (TS22, RNA in situ) PMID:14681479
- Atp5pb (ATP synthase peripheral stalk-membrane subunit b): (TS22, RNA in situ) PMID:14681479
- Frzb: (TS22, RNA in situ) PMID:14681479
- Slit3 (slit guidance ligand 3): (TS19, RNA in situ) PMID:10433822
- Plcb3: (TS22, RNA in situ) PMID:14681479
- Map3k2: (TS22, RNA in situ) PMID:14681479
- Lrrn3: (TS23, RNA in situ) PMID:21267068
- Ak4: (TS22, RNA in situ) PMID:14681479
- Pde7a: (TS22, RNA in situ) PMID:14681479
- Cyp2j9: (TS22, RNA in situ) PMID:14681479
- Etv6: (TS22, RNA in situ) PMID:14681479; (TS21, RNA in situ) PMID:15618518
- Zcchc14: (TS21, RNA in situ) PMID:15618518
- Ddah2: (TS22, RNA in situ) PMID:14681479
- Pbx2: (TS21, RNA in situ) PMID:15618518
- Nr2f2 (nuclear receptor subfamily 2, group F, member 2): (TS21, RNA in situ) PMID:15618518; (TS22, RNA in situ) PMID:14681479; 1 more
- Rrm1: (TS22, RNA in situ) PMID:14681479
- Syne1: (TS22, RNA in situ) PMID:14681479
- Grp: (TS22, RNA in situ) PMID:14681479
- Gys1: (TS22, RNA in situ) PMID:14681479
- Pde5a: (TS22, RNA in situ) PMID:14681479
- Ca2: (TS22, RNA in situ) PMID:14681479
- Pcyt1b: (TS22, RNA in situ) PMID:14681479
- Lamc1: (TS22, RNA in situ) PMID:14681479
- Tenm3: (TS22, RNA in situ) PMID:14681479
- Ndufv2: (TS22, RNA in situ) PMID:14681479
- Dusp16: (TS22, RNA in situ) PMID:14681479
- Slc16a1: (TS22, RNA in situ) PMID:14681479
- Rdh10: (TS22, RNA in situ) PMID:14681479
- Kif5a: (TS22, RNA in situ) PMID:14681479
- Bcat1: (TS22, RNA in situ) PMID:14681479
- Syt6: (TS22, RNA in situ) PMID:14681479
- Cnot6: (TS22, RNA in situ) PMID:14681479
- Atp6v0c: (TS22, RNA in situ) PMID:14681479
- Cox4i2: (TS22, RNA in situ) PMID:14681479
- Myc: (TS27, RNA in situ) PMID:15618518
- Serpinf1: (TS22, RNA in situ) PMID:14681479
- Foxn3: (TS27, RNA in situ) PMID:15618518
- Yars1: (TS22, RNA in situ) PMID:14681479
- Memo1: (TS22, RNA in situ) PMID:14681479
- Lum: (TS17, RNA in situ) PMID:26238476
- Trp53bp2: (TS22, RNA in situ) PMID:14681479
- Ccnl2: (TS22, RNA in situ) PMID:14681479
- Tcf7: (TS22, RNA in situ) PMID:14681479
- Rorb: (TS22, RNA in situ) PMID:14681479
- Nkx2-2: (TS21, RNA in situ) PMID:15618518; (TS27, RNA in situ) PMID:15618518
- Ccn3: (TS22, RNA in situ) PMID:14681479
- Tpi1: (TS22, RNA in situ) PMID:14681479
- Ndufa10: (TS22, RNA in situ) PMID:14681479
- Kpna4: (TS22, RNA in situ) PMID:14681479
- Hnf1b: (TS21, RNA in situ) PMID:15618518; (TS22, RNA in situ) PMID:14681479
- Cdk6: (TS17, RNA in situ) PMID:26238476
- Ube4b: (TS22, RNA in situ) PMID:14681479
- Eps15l1: (TS22, immunohistochemistry) PMID:10906484; (TS20, immunohistochemistry) PMID:10906484
- Hes6: (TS22, RNA in situ) PMID:14681479; (TS21, RNA in situ) PMID:15618518
- Cemip2: (TS22, RNA in situ) PMID:14681479
- E4f1: (TS22, RNA in situ) PMID:14681479
- Nhlh1: (TS21, RNA in situ) PMID:15618518
- Ywhag: (TS22, RNA in situ) PMID:14681479
- Dld: (TS22, RNA in situ) PMID:14681479
- Tcf7l2: (TS22, RNA in situ) PMID:14681479
- Sult2b1: (TS22, RNA in situ) PMID:14681479
- Cops6: (TS27, RNA in situ) PMID:15618518
- Rnf14: (TS21, RNA in situ) PMID:15618518
- Nudc: (TS22, RNA in situ) PMID:14681479
- Ptprv: (TS22, knock-in reporter) PMID:15042706
- Abcg1: (TS22, RNA in situ) PMID:14681479
- Atf6b: (TS22, RNA in situ) PMID:14681479; (TS21, RNA in situ) PMID:15618518
- Gabbr1: (TS28, knock-in reporter)
- St6gal1: (TS22, RNA in situ) PMID:14681479
- Avpr2: (TS17, RNA in situ) PMID:26238476
- Dusp9: (TS22, RNA in situ) PMID:14681479
- Eno3: (TS22, RNA in situ) PMID:14681479
- Gale: (TS22, RNA in situ) PMID:14681479
- Sema3a: (TS22, RNA in situ) PMID:14681479
- Pip5k1a: (TS22, RNA in situ) PMID:14681479
- Jun: (TS22, RNA in situ) PMID:14681479
- Ier2: (TS17, RNA in situ) PMID:26238476
- Vamp2: (TS22, RNA in situ) PMID:14681479
- Dpysl3 (dihydropyrimidinase-like 3): (TS22, RNA in situ) PMID:14681479
- Mafb: (TS22, RNA in situ) PMID:14681479; (TS27, RNA in situ) PMID:15618518
- Ca13: (TS22, RNA in situ) PMID:14681479
- Erh: (TS22, RNA in situ) PMID:14681479
- Pip5k1c: (TS22, RNA in situ) PMID:14681479
- Tgfbr1: (TS22, RNA in situ) PMID:14681479
- Epb41l4a: (TS23, RNA in situ) PMID:21267068
- Zfp773: (TS21, RNA in situ) PMID:15618518
- Pak1: (TS22, RNA in situ) PMID:14681479
- Nr4a2: (TS21, RNA in situ) PMID:15618518; (TS22, RNA in situ) PMID:14681479
- Hmgb2: (TS27, RNA in situ) PMID:15618518
- Ca15: (TS22, RNA in situ) PMID:14681479
- Golga4: (TS22, RNA in situ) PMID:14681479
- Pisd: (TS22, RNA in situ) PMID:14681479
- Adi1: (TS22, RNA in situ) PMID:14681479
- Cacng4: (TS28, knock-in reporter)
- Evx1: (TS21, RNA in situ) PMID:15618518; (TS27, RNA in situ) PMID:15618518
- Hepacam: (TS22, RNA in situ) PMID:14681479
- Pmel: (TS22, RNA in situ) PMID:14681479
- Apoe: (TS22, RNA in situ) PMID:14681479
- Kdr: (TS14, RNA in situ) PMID:8223275
- Cnih3: (TS22, RNA in situ) PMID:14681479
- Uck2: (TS22, RNA in situ) PMID:14681479
- Rpp14: (TS22, RNA in situ) PMID:14681479
- Oat: (TS22, RNA in situ) PMID:14681479
- Ephb6: (TS22, RNA in situ) PMID:14681479
- Cdca4: (TS19, RNA in situ) PMID:16546331
- Gba1: (TS24, RNA in situ) PMID:11749048
- Igf1: (TS22, RNA in situ) PMID:14681479
- Trp53: (TS27, RNA in situ) PMID:15618518
- Chd4: (TS21, RNA in situ) PMID:15618518
- Bace2: (TS22, RNA in situ) PMID:14681479
- Hars1 (histidyl-tRNA synthetase 1): (TS22, RNA in situ) PMID:14681479
- Trp53inp1: (TS22, RNA in situ) PMID:14681479
- Zfp24: (TS17, RNA in situ) PMID:18096443; (TS19, RNA in situ) PMID:18096443; 5 more
- Irx3: (TS20, RNA in situ) PMID:9817915; (TS25, RNA in situ) PMID:9817915; 3 more
- Ltbp1: (TS17, RNA in situ) PMID:26238476
- Polr1e: (TS22, RNA in situ) PMID:14681479
- Pkm: (TS22, RNA in situ) PMID:14681479
- Cyp4f13: (TS22, RNA in situ) PMID:14681479
- Plagl2 (pleiomorphic adenoma gene-like 2): (TS21, RNA in situ) PMID:15618518
- Col18a1: (TS22, RNA in situ) PMID:14681479
- Gmpr2: (TS22, RNA in situ) PMID:14681479
- Cpxm2: (TS27, RT-PCR) PMID:22383091
- Trem5: (TS17, RNA in situ) PMID:26238476
- Map3k5: (TS22, RNA in situ) PMID:14681479
- Slc35b4: (TS22, RNA in situ) PMID:14681479
- Plpp3: (TS14, knock-in reporter) PMID:19123136; (TS14, RNA in situ) PMID:19123136; 1 more
- Wnt10a: (TS22, RNA in situ) PMID:14681479
- Plxna1: (TS21, RNA in situ) PMID:15618518
- Skp1: (TS21, RNA in situ) PMID:15618518; (TS27, RNA in situ) PMID:15618518
- Rr562: (TS21, RNA in situ) PMID:11874916
- Plxna3: (TS22, RNA in situ) PMID:14681479
- Acot7: (TS22, RNA in situ) PMID:14681479
- Rasgrf1: (TS22, RNA in situ) PMID:14681479
- Irx4: (TS21, RNA in situ) PMID:15618518
- Chst2: (TS22, RNA in situ) PMID:14681479
- Pcp4: (TS22, RNA in situ) PMID:14681479
- Hdac2: (TS27, RNA in situ) PMID:15618518; (TS21, RNA in situ) PMID:15618518
- Tff1 (trefoil factor 1): (TS22, RNA in situ) PMID:14681479
- Gins1: (TS22, RNA in situ) PMID:14681479
- Ets2: (TS22, RNA in situ) PMID:14681479; (TS21, RNA in situ) PMID:15618518; 1 more
- Cth (cystathionine gamma lyase): (TS22, RNA in situ) PMID:14681479
- Csf1: (TS28, RT-PCR) PMID:20504948
- Hyal3: (TS22, RNA in situ) PMID:14681479
- Slc38a7: (TS22, RNA in situ) PMID:14681479
- Cdk5: (TS22, RNA in situ) PMID:14681479
- Csrp1: (TS22, RNA in situ) PMID:14681479
- H2bc4: (TS22, RNA in situ) PMID:14681479
- Epcam: (TS22, RNA in situ) PMID:14681479
- Acat2: (TS22, RNA in situ) PMID:14681479
- Papola: (TS22, RNA in situ) PMID:14681479
- Vps72: (TS21, RNA in situ) PMID:15618518
- Ppp1r14b: (TS21, RNA in situ) PMID:15618518; (TS27, RNA in situ) PMID:15618518
- Uqcr10: (TS22, RNA in situ) PMID:14681479
- Trim59: (TS21, RNA in situ) PMID:15618518
- Thrsp: (TS22, RNA in situ) PMID:14681479
- Hagh: (TS22, RNA in situ) PMID:14681479
- Prrx1: (TS16, knock-in reporter) PMID:9876178; (TS22, RNA in situ) PMID:14681479; 2 more
- Cntn3 (contactin 3): (TS22, RNA in situ) PMID:14681479
- Trim25: (TS22, RNA in situ) PMID:14681479
- Cox4i1: (TS22, RNA in situ) PMID:14681479
- Baz2a (bromodomain adjacent to zinc finger domain, 2A): (TS27, RNA in situ) PMID:15618518; (TS21, RNA in situ) PMID:15618518
- Pak4: (TS22, RNA in situ) PMID:14681479
- Kcne2: (TS22, RNA in situ) PMID:14681479
- Hmox1: (TS22, RNA in situ) PMID:14681479
- Igf1r: (TS17, RNA in situ) PMID:26238476
- Tlx3: (TS27, RNA in situ) PMID:15618518
- Tecr: (TS22, RNA in situ) PMID:14681479
- AI593442: (TS22, RNA in situ) PMID:14681479
- Enpp1: (TS22, RNA in situ) PMID:14681479; (TS17, RNA in situ) PMID:26238476
- Csl: (TS22, RNA in situ) PMID:14681479
- Usp16 (ubiquitin specific peptidase 16): (TS22, RNA in situ) PMID:14681479
- Podxl: (TS22, RNA in situ) PMID:14681479
- Prdm16: (TS21, RNA in situ) PMID:15618518
- Tgm2: (TS22, RNA in situ) PMID:14681479
- Por: (TS22, RNA in situ) PMID:14681479
- Csgalnact1: (TS22, RNA in situ) PMID:14681479
- Cdh2: (TS22, RNA in situ) PMID:14681479
- Pde10a: (TS22, RNA in situ) PMID:14681479
- Mxd3: (TS27, RNA in situ) PMID:15618518; (TS21, RNA in situ) PMID:15618518
- Cmas: (TS22, RNA in situ) PMID:14681479
- Fblim1: (TS21, RNA in situ) PMID:15618518
- Mecom: (TS22, RNA in situ) PMID:14681479
- Wnt6: (TS22, RNA in situ) PMID:14681479; (TS23, RNA in situ) PMID:21267068
- Abracl: (TS22, RNA in situ) PMID:14681479
- Pnp: (TS22, RNA in situ) PMID:14681479
- Kcnj15: (TS22, RNA in situ) PMID:14681479
- Bco1: (TS22, RNA in situ) PMID:14681479
- Ackr4: (TS28, knock-in reporter)
- Aldh18a1: (TS22, RNA in situ) PMID:14681479
- Elk3: (TS22, RNA in situ) PMID:14681479
- Bcs1l: (TS21, immunohistochemistry) PMID:17049929
- Llgl1: (TS27, RNA in situ) PMID:15618518; (TS22, RNA in situ) PMID:14681479; 1 more
- Nr1h2: (TS21, RNA in situ) PMID:15618518
- Iars2: (TS22, RNA in situ) PMID:14681479
- Irx5 (Iroquois homeobox 5): (TS21, RNA in situ) PMID:15618518
- Gstz1: (TS22, RNA in situ) PMID:14681479
- Rars1: (TS22, RNA in situ) PMID:14681479
- Syt1: (TS22, RNA in situ) PMID:14681479
- Gja1: (TS20, immunohistochemistry) PMID:1315676; (TS22, RNA in situ) PMID:14681479; 1 more
- Tox: (TS21, RNA in situ) PMID:15618518
- Foxd2: (TS22, RNA in situ) PMID:14681479; (TS21, RNA in situ) PMID:15618518
- Prim1 (DNA primase, p49 subunit): (TS22, RNA in situ) PMID:14681479
- Il10rb: (TS22, RNA in situ) PMID:14681479
- Sall4: (TS17, RNA in situ) PMID:26238476
- Idh3g: (TS22, RNA in situ) PMID:14681479
- Prim2: (TS22, RNA in situ) PMID:14681479
- Snw1 (SNW domain containing 1): (TS22, RNA in situ) PMID:14681479
- Lars1: (TS22, RNA in situ) PMID:14681479
- Ppcdc: (TS22, RNA in situ) PMID:14681479
- Nf2: (TS22, RNA in situ) PMID:14681479
- Fbxo8: (TS17, RNA in situ) PMID:26238476
- Hprt1: (TS22, RNA in situ) PMID:14681479
- Atp1a1: (TS22, RNA in situ) PMID:14681479
- Slc39a1 (solute carrier family 39 (zinc transporter), member 1): (TS22, RNA in situ) PMID:14681479
- Zfand5: (TS22, RNA in situ) PMID:14681479
- Pnpo: (TS22, RNA in situ) PMID:14681479
- Tacr1: (TS22, RNA in situ) PMID:14681479
- Enc1: (TS22, RNA in situ) PMID:14681479
- Spint2: (TS23, RNA in situ) PMID:21267068
- Aspa: (TS22, RNA in situ) PMID:14681479
- Pou3f4: (TS22, RNA in situ) PMID:14681479; (TS21, RNA in situ) PMID:15618518; 2 more
- Zfp276: (TS21, RNA in situ) PMID:15618518
- Sim2: (TS22, RNA in situ) PMID:14681479
- Pde4d: (TS22, RNA in situ) PMID:14681479
- Siah1b: (TS22, RNA in situ) PMID:14681479
- Wdr35 (WD repeat domain 35): (TS15, RNA in situ) PMID:21473986
- Rsf1: (TS21, RNA in situ) PMID:15618518
- Fzd8: (TS22, RNA in situ) PMID:14681479
- Fzd4: (TS22, RNA in situ) PMID:14681479
- Pcdh17: (TS22, RNA in situ) PMID:14681479
- Cox6b1: (TS22, RNA in situ) PMID:14681479
- Lrrc3: (TS22, RNA in situ) PMID:14681479
- Got1: (TS22, RNA in situ) PMID:14681479
- Ednrb: (TS17, RNA in situ) PMID:26238476
- Actc1: (TS22, RNA in situ) PMID:14681479
- Calm2: (TS22, RNA in situ) PMID:14681479
- Mki67: (TS22, RNA in situ) PMID:14681479
- Pex14: (TS22, RNA in situ) PMID:14681479
- Id4: (TS21, RNA in situ) PMID:15618518
- Ntrk3: (TS22, RNA in situ) PMID:14681479
- Gmds: (TS22, RNA in situ) PMID:14681479
- Kcne3: (TS17, RNA in situ) PMID:26238476
- Tle3: (TS22, RNA in situ) PMID:14681479
- Dgat2: (TS22, RNA in situ) PMID:14681479
- Mmp15 (matrix metallopeptidase 15): (TS22, RNA in situ) PMID:14681479
- Klf9: (TS17, RNA in situ) PMID:26238476
- Gtf2e1: (TS22, RNA in situ) PMID:14681479
- Cd302: (TS17, RNA in situ) PMID:26238476
- Coq7: (TS22, RNA in situ) PMID:14681479
- Sem1: (TS22, RNA in situ) PMID:14681479
- Slc25a46: (TS23, RNA in situ) PMID:21267068
- Nek6: (TS22, RNA in situ) PMID:14681479
- Mvk: (TS22, RNA in situ) PMID:14681479
- Arid1a: (TS21, RNA in situ) PMID:15618518; (TS22, RNA in situ) PMID:14681479
- Pja1: (TS21, RNA in situ) PMID:15618518
- Frat2: (TS22, RNA in situ) PMID:14681479
- Ide: (TS22, RNA in situ) PMID:14681479
- Sf1: (TS21, RNA in situ) PMID:15618518
